GO term: carnitine biosynthetic process
Species: Canis lupus familiaris
Database: Gene Ontology annotations
Description: The chemical reactions and pathways resulting in the formation of carnitine (hydroxy-trimethyl aminobutyric acid), a compound that participates in the transfer of acyl groups across the inner mitochondrial membrane.
Identifier: GO:0045329
Synonyms: carnitine anabolism; carnitine biosynthesis; carnitine formation; carnitine synthesis; vitamin Bt biosynthesis; vitamin Bt biosynthetic process
Parent terms: is a amino-acid betaine biosynthetic process; is a carnitine metabolic process
Aspect: biological process
Evidence codes: IBA biological aspect of ancestor; IEA electronic annotation

Genes annotated directly (5):
- ACADM (acyl-CoA dehydrogenase medium chain): involved in, IEA
- ALDH9A1 (aldehyde dehydrogenase 9 family member A1): involved in, IBA; IEA
- BBOX1 (gamma-butyrobetaine hydroxylase 1): involved in, IEA
- SLC25A45 (solute carrier family 25 member 45): involved in, IEA
- TMLHE (trimethyllysine hydroxylase, epsilon): involved in, IEA; IBA
